ZNF816 (zinc finger protein 816)
Homo sapiens, ChEA3 tissue library, osteoblast

Content: genes co-expressed with the factor in samples of this tissue

Co-expressed genes (300):
MFAP3 ZNF616 UTP14C NCKAP1 EXD2 NAP1L3 PGM3 ZNF582 ANKRD46 ZNF30 RNF14 LUZP1 CDK6 ZNF287 MAP4K5 ZNF45 EDEM3 SPARC TMEM181 SH3GLB1 RNF6 AMMECR1L HIVEP1 PIGN HEATR5A
ZNF112 WDR47 PARVA ZNF134 SORT1 RAB18 SCYL2 CCDC126 SACM1L DAAM1 WDR41 ATP10D ATL1 ZNF433 CCSER2 ARFIP1 SEL1L GNAQ SEPTIN11 DNAJB14 PAFAH1B1 WWP1 ATAD1 ZFR SLC37A3
ZFP28 DNAJC3 USP38 KLHL9 PPIC EIF4E3 TBCEL RNF19A SHOC2 EFR3A KLHL20 ZNF613 ZNF491 ANKRD6 TMEM167B LRP12 SLC30A4 RC3H2 TMEM41A OCRL ZNF565 TMEM168 ZNF671 ZNF566 CMTM4
CDH13 GSK3B PRKACB DNAJB9 MSANTD4 ZNF569 ZSCAN32 JKAMP MAN2A1 SGMS2 MAPK1 CCDC186 NEMF TNKS2 ZNF597 AP4E1 TOR1B LIG4 MTMR9 DACT1 RAB6A ZMPSTE24 TMEM267 RNF11 PCDHB8
ATRN TTC23 KLHL28 COG5 PEG3 RAB3GAP1 STX12 EVI5 LRP6 TMEM167A CPQ MSRB3 SLC35B3 NALF1 ATP6AP2 USP46 ZNF136 KIAA0232 ZNF879 MAN1A2 DYNC1I1 PDPK1 KDM1B SDC2 ZNF18
ZNF329 DSP VAMP7 PIK3CA CLN8 KMT5B SETD7 SLC9A6 ELMO2 AFAP1 ZNF542P DDI2 ATP11B RALGAPB TAX1BP1 CALHM5 KLHL7 SDAD1 RIT1 FZD6 EDIL3 EXTL2 UBR3 PRSS23 SLC36A1
ABHD13 REEP3 BTRC ZBTB11 SLC33A1 ZNF615 RAP1GDS1 ZMYND11 VCPKMT PRKAB2 MINDY3 AGL ZNF322 EXOC8 MTPN TM9SF3 ZNF41 XXYLT1 FYTTD1 SLC67A2 PCYT1A GS1-124K5.10 ELMOD2 ODR4 PLEKHA8
MTDH OSTM1 PKDREJ IPO13 CHST15 CLCC1 OAT CTTNBP2NL SGPL1 GPR107 DHX29 DIPK1A ZNF649 PYROXD1 TMEM117 RNF180 FHIP2A KIDINS220 ATF6 IDE FSTL1 RELCH RIMOC1 ZNF260 SERINC1
CALD1 YWHAG ZNF81 ITGA11 BTBD7 TRAPPC11 ZMYM6 SEC24B AFF4 ZNF761 ZNF547 VCL TM9SF2 HECTD2 INSYN1 CCN2 ITGAV PARG GFPT1 COG3 ZNF420 ZFP69 AZIN1 ZNF583 ZSCAN21
RP1-130H16.18 TRPA1 YY2 RAB3GAP2 ZNF549 DTWD2 MOSPD2 GCC1 SPTLC1 COL5A2 RP11-701H24.9 SLC1A4 ZDHHC21 MAP9 PREPL PTPN21 ZNF468 AP5M1 ANO6 SEC31A FPGT ALDH1L2 LANCL3 ZNF25 PEX11B
CAMSAP2 RP11-113D6.10 BBS7 PTPRK ANKRD50 PLS3 ATR DICER1 LMF1 ARMCX5 ZNF449 KBTBD7 SLC30A5 HIPK1 ARSB RP11-507K12.1 SLC26A2 PAPSS1 TSTD2 ZFHX2 DPP8 MAGT1 ADAMTS2 MMGT1 VCAN
FEM1B PCDHB3 ALDH4A1 ZHX1 ARMCX4 RP11-611L7.2 ZNF416 FASTKD1 PALS1 AL513122.1 ERCC6 STX6 CPE CD58 ZFP69B STK38L SYNJ1 PDLIM5 DYM PPM1H KIAA1217 PNPLA8 DNAJC10 PGM2L1 FBXW11
